Disease: growth restriction, hypoplastic kidneys, alopecia, and distinctive facies
Species: Homo sapiens
Database: GenCC gene-disease validity submissions
Identifier: MONDO:0859146

Genes (1):
- ZPR1 (ZPR1 zinc finger): moderate (autosomal recessive, PanelApp Australia) PMID:29851065; supportive (autosomal recessive, Orphanet) PMID:29851065
